Organism: Homo sapiens
Source: Enrichr library MAGNET 2023
Set type: genes differentially expressed in disease samples or models against controls
Resource: https://magnet-winterlab.herokuapp.com/

Genes (250):
AADAC, AASS, ABAT, ABCB11, ABCC2, ABCC6, ABCG5, ABCG8, ABHD14B, ACOT12, ACOX2, ACSM1, ACSM3, ACSM5, ADH1A, ADH4, AFM, AGMAT, AGT, AGXT, AGXT2, AHSG, ALB, ALDH1L1, ALDH8A1,
ALDOB, AMBP, ANGPTL3, AOX3P, APOA1, APOA2, APOA4, APOA5, APOB, APOC3, APOC4, APOF, APOH, APOM, AQP8, ARG1, ARHGEF37, ASGR1, ASPDH, ATP9A, AZGP1, BAAT, BBOX1, BDH1, BHMT,
BHMT2, C1RL, C8A, C9, CBS, CCM2L, CD177, CDHR5, CFHR2, CFI, CHCHD10, CIDEB, CIDEC, CLDN2, CLDN3, COL18A1, CPB2, CPN1, CPN2, CPS1, CREB3L3, CRP, CRYBB1, CSRP2, CTH,
CYP1A2, CYP2E1, CYP8B1, DDAH1, DMGDH, DMKN, DNAJC22, DPYD, DPYS, ECHDC2, ECHDC3, EFNA1, EHHADH, ELOVL2, EMILIN2, EPHX2, ESRP2, ETNK2, EXOC3L1, F12, F13B, F2, F5, FABP1, FABP2,
FADS2, FAH, FBP1, FBXL2, FETUB, FGA, FGB, FGG, FGL1, FTCD, FZD4, G6PC1, GC, GCGR, GCHFR, GCKR, GHR, GJB1, GLS2, GLTPD2, GLYAT, GLYCTK, GNMT, GPC4, GPD1,
GSR, GSTA3, GSTM3, GULOP, H1-4, HABP2, HAL, HAMP, HGFAC, HJV, HMGCS2, HNF4A, HOGA1, HP, HPD, HPX, HRG, HSD17B13, HSD17B2, HSD17B6, HSPB8, IGFBP1, IGFBP2, INMT, ITIH1,
ITIH2, ITIH3, ITIH4, KLF15, KNG1, KRT8, LCAT, LDHD, LEAP2, LECT2, LIPC, LRG1, MAT1A, MBL2, MEFV, MGST1, MMP8, MSANTD3, MST1, MTTP, NDRG2, ORM1, OTC, PAH, PCBD1,
PCK1, PCSK6, PEMT, PERP, PIGR, PIPOX, PKLR, PLA2G12B, PLAC8, PLBD1, PLCB1, PLG, PON1, PPARA, PPEF2, PROC, PRODH2, PRTN3, PZP, RBP4, REEP6, RFX2, RGS16, RHOU, RNF125,
SAA1, SAA4, SARDH, SDS, SEC14L2, SEC14L4, SELL, SEMA4G, SERPINA10, SERPINA6, SERPINC1, SERPIND1, SERPINF1, SERPINF2, SLC10A1, SLC22A1, SLC25A47, SLC27A2, SLC27A5, SLC2A2, SLC38A3, SLC38A4, SLC6A13, SLFN12, SLPI,
SMOC1, SPP2, STARD10, TARM1, TAT, TCN1, TDO2, TFR2, THRSP, TLCD4, TM4SF4, TMPRSS6, TMT1B, TST, TTC36, TTPA, TTR, UGT3A2, UOX, UPB1, URAHP, UROC1, VCAN, VNN1, VTN

Set: Ly6c Hi Recruited Macrophages 3 Seidman Et Al. 2020
